SLC35G3 (Homo sapiens): relations recorded in MSigDB transcription factor motif sets

SLC35G3 has its expression controlled by ATF3; HNF4A.